Organism: Homo sapiens
Source: DGIdb

Targets (29):
- E2F1 (E2F transcription factor 1): DTC
- HDAC1 (histone deacetylase 1): DTC
- HDAC10 (histone deacetylase 10): DTC
- HDAC11 (histone deacetylase 11): DTC
- HDAC2 (histone deacetylase 2): DTC
- HDAC3 (histone deacetylase 3): DTC
- HDAC4 (histone deacetylase 4): DTC
- HDAC5 (histone deacetylase 5): DTC
- HDAC6 (histone deacetylase 6): DTC
- HDAC7 (histone deacetylase 7): DTC
- HDAC8 (histone deacetylase 8): DTC
- HDAC9 (histone deacetylase 9): DTC
- RB1 (RB transcriptional corepressor 1): DTC
- TUBA1A (tubulin alpha 1a): DTC
- TUBA1B (tubulin alpha 1b): DTC
- TUBA1C (tubulin alpha 1c): DTC
- TUBA3C (tubulin alpha 3c): DTC
- TUBA3D (tubulin alpha 3d): DTC
- TUBA3E (tubulin alpha 3e): DTC
- TUBA4A (tubulin alpha 4a): DTC
- TUBB (tubulin beta class I): DTC
- TUBB1 (tubulin beta 1 class VI): DTC
- TUBB2A (tubulin beta 2A class IIa): DTC
- TUBB2B (tubulin beta 2B class IIb): DTC
- TUBB3 (tubulin beta 3 class III): DTC
- TUBB4A (tubulin beta 4A class IVa): DTC
- TUBB4B (tubulin beta 4B class IVb): DTC
- TUBB6 (tubulin beta 6 class V): DTC
- TUBB8 (tubulin beta 8 class VIII): DTC

Compound: LARGAZOLE
